Relations of Homo sapiens TFB2M in MSigDB transcription factor motif sets, through Pathway Commons

TFB2M has its expression controlled by ELK1; GTF2A1; GTF2A2; MAZ; MEF2A; MYC; POU3F2; SP1; SPI1.